Organism: Homo sapiens
Source: Enrichr library NCI-60 Cancer Cell Lines
Set type: genes highly expressed in a cancer cell line relative to other lines
Resource: http://biogps.org/downloads/

Genes (253):
SEPTIN11, ACSL4, ACSL6, ACTR2, ADAM19, ADAMTSL2, AFAP1, AFG2B, ALCAM, ANGPT2, ANKRD1, ANXA2P1, AP1S2, APC, API5, ARHGEF9, ARSJ, ATP10D, ATP5MC2, BACE1, BBS9, BLTP3B, BPGM, C11orf58, CACNA1G,
CALD1, CARF, CATSPERG, CCL13, CCN2, CCND1, CD59, CD84, CDC14A, CDH13, CHRNA4, CLCN4, CLIC4, CMKLR2, CNTNAP3B, COA1, COL1A1, COL1A2, COL4A3, COL5A1, COL6A3, CPA4, CPNE6, CR1, CRIM1,
CRYAB, CSH2, CUL4B, CYLD, DAB2, DCTN3, DDX6, DIXDC1, DKK3, DNAJB14, DNAJB4, DNAJC24, DOCK10, DOK1, DOK5, DPPA4, DSTN, DTWD1, ECPAS, EDNRA, EHD3, ELOC, EN1, ERICH1, FABP4,
FAM168A, FAP, FAT4, FBN1, FCGR2C, FEM1C, FN1, GABRB2, GADD45B, GJA1, GLIPR1, GNG10, GPR107, GRM5, HAS2, HDGFL3, HNF4A, HNRNPD, ID2B, IFNW1, IFT54, IGFBP1, IGFBP7, INSL6, INSRR,
ITGB1, ITPR1, ITSN1, JAG1, JAK2, JRKL, KIAA0087, KIAA1654, KIF3B, KLF10, KLF12, KLHL18, KNG1, KRTAP1-1, LDHA, LIN7C, LMAN1, LOC100240726, LOC100287051, LOC729799, LOX, LRP12, MACIR, MAGEH1, MAGOH2P,
MAGT1, MAP1B, MAP3K7CL, MAP4, MAP4K5, MAU2, MBNL1, MC4R, MEF2A, MFAP5, MIR22HG, MOBP, MOCS2, MPO, MROH7, MSANTD2, MXRA5, MYL12A, NABP1, NAGK, NDUFA2, NEAT1, NKX2-2, NLGN4Y, NOL10,
NPTN, NREP, NXT2, OPCML, P2RY1, P4HA2, PAAF1, PAFAH1B1, PCDHA6, PCDHGA8, PCYOX1, PDK1, PELO, PEX14, PGK1, PICALM, PKP1, PLAUR, PLN, PLXNA2, POP4, PPFIBP1, PPIP5K2, PPP2R1B, PPP2R2B,
PPP3CC, PRR16, PSG11, PTGER3, PTPRR, PTX3, RALB, RANBP6, RAP2C, RAPGEF6, RASA1, RBM3, RBM48, RECQL, RGS4, RIOK3, RND3, RP2, RRH, S100A3, SCAMP1, SCN11A, SDC2, SDHAF3, SEC22B,
SEC24A, SEC24D, SEC63, SENP5, SGCA, SH3GL3, SIK2, SKIC3, SLC12A1, SLC25A16, SMARCA1, SMC5, SMG1, SNAPC3, SNRNP27, SP100, SPARC, SPATS2L, STK17A, STOM, SULF1, TACC1, TAF9B, TBL2, TCEAL9,
TEK, TFPI, THUMPD1, TIA1, TLR4, TMED2, TMED7, TMEM209, TMEM47, TOX, TPM1, TRIM5, TRPM3, TVP23B, TXNDC15, UTP25, VAC14, WASHC4, WDR1, XIAP, YIPF5, ZEB1, ZFAND5, ZFPL1, ZG16,
ZNF135, ZNF480, ZNF484

Set: GM2493
